# Ganglioside GM3 (d18:1/16:0)

Organism: Homo sapiens
Source: Harmonizome dataset HMDB Metabolites of Enzymes
Set type: metabolite
Association: protein-metabolite associations by manual literature curation
Measurement: association by literature curation

Genes (46):
B3GALT5 B3GNT5 B4GALNT1 CD1A CD1B CD1C CD1D CD1E CPTP GBA2 GBGT1 GLTP GLTPD2 GM2A GPAA1 HEXA HEXB LBP NEU1 NEU2 NEU4 NPC2 PIGA PIGB PIGC
PIGF PIGG PIGH PIGK PIGL PIGM PIGN PIGO PIGP PIGQ PIGS PIGT PIGU PIGV PIGW PIGX PIGY PIGZ PLEKHA8 PLEKHA8P1 ST3GAL5

Link: http://www.hmdb.ca/metabolites/HMDB04844
